microRNA set: detection of stimulus (GO:0051606)
Species: Rattus norvegicus
Database: miEAA, GO Annotations indirect mature

microRNAs (1):
- rno-miR-21-3p
